Organism: Rattus norvegicus
Source: Rat Genome Database disease ontology annotations
Evidence codes: ISO sequence orthology

Genes annotated directly (1):
- Slc10a7 (solute carrier family 10, member 7): ISO from OMIM; ISO from ClinVar PMID:25741868

Disease: Short Stature, Amelogenesis Imperfecta, and Skeletal Dysplasia with Scoliosis
Short stature, amelogenesis imperfecta, and skeletal dysplasia with scoliosis (SSASKS) is characterized by disproportionate short stature, defective tooth enamel formation, and skeletal dysplasia with severe scoliosis in some patients. Variable features include facial dysmorphism, moderate hearing impairment, and mildly impaired intellectual development. SSASKS is caused by homozygous or compound heterozygous mutation in the SLC10A7 gene (611459) on chromosome 4q31. (OMIM)
Identifier: DOID:9000420
Synonyms: SSASKS
Parent terms: is a scoliosis; is a amelogenesis imperfecta; is a osteochondrodysplasia; is a Growth Disorders
